mild cognitive impairment
Homo sapiens, Alliance of Genome Resources disease annotations

A cognitive disorder that is characterized by objective impairment in cognition with minimal impairment of their capacity to undertake the instrumental activities of daily living.

Identifier: DOID:0080832
Synonyms: mild cognitive impairments; mild neurocognitive disorder; mild neurocognitive disorders
Parent terms: is a Cognitive Dysfunction
Evidence codes: IAGP association of genotype and phenotype; IDA direct assay; IEP expression pattern

Associated genes (5):
- AGER (advanced glycosylation end-product specific receptor): implicated, IDA PMID:22415896
- AGXT2 (alanine--glyoxylate aminotransferase 2): implicated, IAGP PMID:37120436
- ANKK1 (ankyrin repeat and kinase domain containing 1): implicated, IAGP PMID:25237117
- NEFL (neurofilament light chain): marker, IEP PMID:29391125
- SLC6A3 (solute carrier family 6 member 3): implicated, IAGP PMID:25237117
